CSNK1G2 IDG kinase ARCHS4 coexpression
Homo sapiens, Enrichr library ARCHS4 IDG Coexp

Set type: genes whose expression correlates most with the named gene across public RNA-seq samples
Resource: http://amp.pharm.mssm.edu/archs4

Genes (299):
ABCA7 ABHD17A ABTB1 ACIN1 ADAM8 ADCY7 ADGRE5 AKAP17A AKAP8L AKNA AKT1 ANAPC2 ANXA11 AP2A1 AP5B1 APH1A ARAP1 ARFGAP1 ARHGAP27 ARHGAP30 ARHGAP4 ARHGAP45 ARHGAP9 ARHGDIA ARHGEF1
ARHGEF18 ARHGEF2 ARRB2 ATG2A ATP13A1 ATP2A3 ATXN2L ATXN7L3 AXIN1 BAG6 BTBD2 CABIN1 CAMTA2 CAPN15 CARM1 CARMIL2 CCAR2 CCDC88B CCDC9 CDC37 CIC CLASRP CLCN7 CORO1A CPSF1
CSK CTDP1 CTDSP1 CYBA CYBC1 CYTH1 DAZAP1 DCAF15 DEF6 DENND4B DGKQ DGKZ DHX34 DHX38 DNM2 DUS1L EDC4 EEF2 EFHD2 EGLN2 EHBP1L1 EML3 ENGASE ERF FAM157A
FAM193B FAM53B FBRS FBRSL1 FBXL19 FBXW5 FCN1 FGD3 FLII FLOT2 FMNL1 FZR1 GAK GATAD2A GIGYF1 GLT1D1 GMIP GNAI2 GNB2 GPSM3 GRK2 GRK6 H1-10 HDAC10 HDAC7
HIRA HLA-A HLA-B HLA-C HNRNPL HNRNPUL1 ICAM3 IMPDH1 INO80E INPPL1 INTS1 ISY1-RAB43 KDM4B KDM5C KDM6B KHSRP KLF13 KLF16 KLF2 KMT2B LDB1 LEMD2 LENG8 LMF2 LRCH4
LRP10 MAP2K2 MAP3K11 MAP3K3 MAP7D1 MAPK8IP3 MAPKAPK2 MARK2 MAZ MBD3 MBOAT7 MED15 MED25 MICAL1 MINK1 MKNK2 MLLT6 MOGS MTA1 MXD4 MYH9 MYO1F MYO9B NACC1 NADK
NBEAL2 NCF1C NDOR1 NELFB NEURL4 NFAM1 NOP53 NUP210 OGFR PACS1 PBX2 PCNX3 PGAP6 PGGHG PHC2 PHF1 PHOSPHO1 PIEZO1 PIK3CD PITPNM1 PKN1 PLCB2 PLEKHM2 PNPLA6 POLG
POLRMT PPM1M PPP1R12C PPP1R18 PPP1R9B PPP6R1 PRKCD PRKCSH PRKD2 PRMT2IP PRR12 PRR14 PRRC2A PTBP1 PTOV1 PTPN23 PXN R3HDM4 RAB35 RAB43 RABL6 RAPGEF1 RARA RASAL3 RASGRP2
RAVER1 RELT RGS14 RHOT2 RIN3 RNF166 RNF44 RNPEPL1 RP11-206L10.2 RPL28 RPS6KA1 RPS6KA4 SAP25 SART1 SBF1 SBNO2 SCAF1 SCRIB SDF4 SELENOO SENP3 SEPTIN9 SETD1A SETD1B SF1
SF3A1 SF3A2 SH3BP1 SH3BP5L SHKBP1 SIN3B SIPA1 SLC12A9 SMAP2 SMG5 SNRNP70 SPI1 SRRM2 STAT5B STAT6 STK11 STK40 STRN4 STXBP2 SUN2 SYMPK SZRD1 TAOK2 TAP2 TBC1D10C
TCIRG1 TEPSIN TFE3 TGFB1 THEMIS2 TKT TLE5 TLN1 TMC6 TMC8 TMEM250 TMEM259 TNFRSF14 TP53I13 TRABD TRAF7 TRAPPC10 TRAPPC14 TRIM28 TSC22D4 TTC7A TYK2 U2AF2 UBTF UBXN6
ULK1 UNC13D UPF1 USF2 USP19 VASP VSIR WAS WDR81 WDTC1 XAB2 XPO6 YPEL3 ZBTB7B ZDHHC18 ZDHHC8 ZMIZ2 ZNF276 ZNF316 ZNF598 ZNF646 ZNF787 ZNF865 ZYX
